negative regulation of type II interferon production
Homo sapiens, Gene Ontology annotations

Any process that stops, prevents, or reduces the frequency, rate, or extent of interferon-gamma production. Interferon-gamma is also known as type II interferon.

Identifier: GO:0032689
Synonyms: down regulation of interferon-gamma production; down-regulation of interferon-gamma production; downregulation of interferon-gamma production; negative regulation of interferon-gamma production
Parent terms: is a negative regulation of cytokine production; is a regulation of type II interferon production
Regulates: negatively regulates type II interferon production
Aspect: biological process
Evidence codes: IBA biological aspect of ancestor; IDA direct assay; IEA electronic annotation; IMP mutant phenotype; ISS sequence or structural similarity; NAS non-traceable author statement; TAS traceable author statement

Genes annotated directly (38):
- PRNP (prion protein (Kanno blood group)): involved in, ISS; IEA
- LGALS9 (galectin 9): involved in, IDA PMID:23408620; IBA
- LGALS9C (galectin 9C): involved in, IBA
- TNFSF4 (TNF superfamily member 4): involved in, ISS
- NR1H4 (nuclear receptor subfamily 1 group H member 4): involved in, IDA PMID:21242261; IEA
- INHBA (inhibin subunit beta A): involved in, TAS PMID:12456957
- ZC3H12A (zinc finger CCCH-type containing 12A): involved in, ISS; IEA
- IL33 (interleukin 33): involved in, IEA
- LGALS9B (galectin 9B): involved in, IBA
- SLAMF1 (signaling lymphocytic activation molecule family member 1): involved in, IEA
- TLR4 (toll like receptor 4): involved in, ISS; IEA
- DDIT3 (DNA damage inducible transcript 3): acts upstream of, IMP (occurs in T cell) PMID:24038088
- MIR708 (microRNA 708): involved in, IMP (occurs in macrophage; part of regulation of inflammatory response) PMID:31599428
- HLA-DRB1 (major histocompatibility complex, class II, DR beta 1): involved in, IMP (occurs in alpha-beta T cell) PMID:15795121
- FOXP3 (forkhead box P3): involved in, IDA PMID:15466453; IMP PMID:23169781; IEA
- CD274 (CD274 molecule): involved in, IMP PMID:12538684; IMP PMID:24187568; IDA PMID:30564891
- LILRB1 (leukocyte immunoglobulin like receptor B1): involved in, IDA (occurs in mature T cell) PMID:17869268; IDA (occurs in natural killer cell) PMID:18684926
- VSIR (V-set immunoregulatory receptor): involved in, IDA (occurs in T cell) PMID:24691993
- AXL (AXL receptor tyrosine kinase): involved in, IDA (occurs in hematopoietic multipotent progenitor cell) PMID:18840707
- IL19 (interleukin 19): involved in, NAS PMID:16365913
- C1QBP (complement C1q binding protein): involved in, IDA PMID:17881511
- HMGB1 (high mobility group box 1): involved in, IDA PMID:22473704
- LILRB4 (leukocyte immunoglobulin like receptor B4): involved in, IDA PMID:20007427
- IL33R (interleukin 33 receptor): involved in, IEA
- ZNF683 (zinc finger protein 683): involved in, IDA PMID:26179882
- IL20RA (interleukin 20 receptor subunit alpha): involved in, NAS PMID:16365913
- IL20RB (interleukin 20 receptor subunit beta): involved in, NAS PMID:16365913
- CR1 (complement C3b/C4b receptor 1 (Knops blood group)): acts upstream of or within, IDA (occurs in T cell) PMID:16360013
- PDCD1LG2 (programmed cell death 1 ligand 2): involved in, IMP PMID:12538684
- RARA (retinoic acid receptor alpha): involved in, IDA PMID:18416830
- HAVCR2 (hepatitis A virus cellular receptor 2): involved in, IDA PMID:26492563; IEA
- GAS6 (growth arrest specific 6): involved in, IDA (occurs in hematopoietic multipotent progenitor cell) PMID:18840707
- MIR24-1 (microRNA 24-1): acts upstream of, IDA (occurs in CD4-positive helper T cell) PMID:24704866
- IRGM (immunity related GTPase M): involved in, ISS
- IL36RN (interleukin 36 receptor antagonist): involved in, IMP PMID:23147407
- LAPTM5 (lysosomal protein transmembrane 5): involved in, IEA; ISS (part of helper T cell; part of spleen) PMID:8661146
- INHA (inhibin subunit alpha): involved in, TAS PMID:12456957
- XCL1 (X-C motif chemokine ligand 1): involved in, IDA PMID:10887101

Complexes and other annotated entities (1):
- Interleukin-19 receptor-ligand complex: involved in, NAS PMID:16365913
